GOBP_POSITIVE_REGULATION_OF_CANONICAL_NF_KAPPAB_SIGNAL_TRANSDUCTION
Mus musculus, MSigDB 2026.2.Mm, GO biological process

positive regulation of canonical NF-kappaB signal transduction

Exact source: GO:0043123

Members (211):
Lrrfip1, Mavs, Trim30d, Gapdhrt, Cd74, Trim12c, Fbxw11, Rela, Irf3, Map3k7, Hspa1a, Clec7a, Tlr9, Zc3hav1, Tnfrsf19, Traf6, Tnfsf14, Lurap1, Abl2, Dhx36, Edar, Ube2v1, Brd4, Pycard, Lrrc19,
Carm1, Sharpin, Cx3cr1, Traf5, Prdx3, F2rl1, Trim5, Dab2ip, Card14, Trim8, Mul1, Psma6, Casp1, Prkn, Ilk, Ltf, Card11, Inava, Sting1, Ripk1, Tab3, Adipoq, Lpar1, Irak3, Prl,
S100a13, Trim12a, Ccdc22, Nr2c2, Mid2, Ltb, Rbck1, Ltbr, Nagk, Ubd, Nod1, Rnf31, Ror1, Cd40lg, Lurap1l, Alpk1, Atp2c1, Tlr4, Tirap, Tlr3, Parp1, Nup62, Faim, Casp8, Trim30b,
Tlr7, Tnfrsf11a, Fasl, Tifab, Htr2b, Myd88, Peli2, Malt1, Il1r1, Card10, Lamtor5, Ccl21b, Tgm2, Tnfsf10, Ddrgk1, Clec4d, Pbld2, Litaf, Prkcb, Eif2ak2, Jmjd8, Ikbke, Flot1, Agt, Casp7,
Huwe1, Map3k13, Pink1, Trim30c, Tifa, Ticam1, Cth, Ankrd42, Rbx1, Ikbkg, Trim52, Mas1, Dhx15, Tnip2, Cd40, Card9, Trim25, S100b, Gapdhrt2, Il1a, Traf3ip2, Unc5cl, S100a4, Peli1, Il1b,
Ccl19, Tgfb1, Tnfsf11, Cul1, Ripk2, Ankrd17, Tlr6, Tab2, Ticam2, Flot2, Tnf, Ins2, Cat, Akap13, Nod2, Ins1, Irak2, Trim13, Xiap, Tgfbr3, Trim30a, Tlr8, Bcl10, Eda2r, Il1rap,
Map3k3, Birc2, Irak1, Nfat5, Trim32, Tfrc, Cd36, Prkd1, Hspa1b, Pbld1, Plcg2, Cd4, Irak4, Lrrfip2, Cyld, Cx3cl1, Irak1bp1, Insr, Pim2, Trim38, Gapdh, F2r, Mtdh, Abl1, Tnfsf15,
Ajuba, Trappc9, Cflar, Ikbkb, Ube2n, Card19, Fadd, Tbk1, Ddx1, Rhoa, Terf2ip, Flna, Clec4n, Chuk, Ube2i, Prkce, Tlr2, Tradd, Traf2, Trim62, Slco3a1, Eda, Erc1, Tmc8, Stat3,
Usp15, Camk2a, Lta, Ccl21a, Lims1, Cav1, Nampt, Ddx21, Traf1, S100a7l2, Tnfrsf1a
